# pyridoxal

Organism: Homo sapiens
Source: DSigDB
Evidence: text mining of abstracts

Genes named with it (5):
- ATP8A2 (ATPase phospholipid transporting 8A2): PMID 24285113, 20870803, 21624094, 24601602, 20861083, 22857512
- GLO1 (glyoxalase I): PMID 20530008, 20530008, 21386123, 22568112, 22568112
- P2RY2 (purinergic receptor P2Y2): PMID 21041525, 20861083, 21460192, 22053919, 22053919, 23918924
- PDXK (pyridoxal kinase): PMID 23860900, 22848564, 24699755, 22879864, 24601602, 22079857
- PDXP (pyridoxal phosphatase): PMID 22367644, 24148833, 23814788, 21435400, 21182989, 21182991
